phosphate ion transmembrane transport
Saccharomyces cerevisiae S288C, Gene Ontology annotations

The process in which a phosphate is transported across a membrane.

Identifier: GO:0035435
Synonyms: phosphate ion membrane transport
Parent terms: is a phosphate ion transport; is a transmembrane transport
Child terms with annotated genes: phosphate ion export across plasma membrane (1); mitochondrial phosphate ion transmembrane transport (2)
Aspect: biological process
Evidence codes: IBA biological aspect of ancestor; IDA direct assay

Genes annotated directly (4):
- DIC1 (Dic1p): involved in, IBA
- MIR1 (Mir1p): involved in, IDA PMID:9099701; IBA
- PHO89 (Pho89p): involved in, IDA PMID:23216645; IBA
- PIC2 (Cu/Pi carrier): involved in, IDA PMID:14756774; IBA

Further genes annotated to more specific terms (1):
SYG1
